Transcription factor: ZNF500 (zinc finger protein 500)
Species: Homo sapiens
Database: ChEA3 tissue library, skin
Content: genes co-expressed with the factor in samples of this tissue

Co-expressed genes (300):
C2orf81, A1BG, HCAR1, NIBAN3, FAM227A, KIF6, FRRS1L, TRIM73, PPP5D1P, RP11-111M22.2, CATSPERG, RP11-229P13.2, USHBP1, ZNF785, PDE4C, ZBTB8B, TSLIG3C, ACBD7, FCAR, KCNA7, ABHD1, LAIR1, CAPS, PTGES3L, NWD1,
GP2, CDHR4, C5AR2, SPIB, NCMAP, SPIRE2, MYH7B, TMEM266, RP11-286N22.8, RP11-307A17.2, ZNF713, SLC36A2, LRTOMT, ZNF774, CTD-2521M24.4, MEFV, CROCCP3, TMEM191C, ABCC6, LILRA2, HAMP, AGBL4, CTB-134H23.3, SLC27A5, TTC16,
GALR1, GYG2P1, NPFFR1, RSPH10B, ZNF382, TMEM130, SLC28A2, MYT1L, CFAP74, CA5A, SCIMP, ZNF554, SLC26A8, IFT22, SCAND2P, PSPN, P2RX5-TAX1BP3, CFAP97D1, RSPH10B2, DACT3, ZNF169, HINFP, CTCFL, LRRC74B, F2RL3,
TCF23, IFT38, DRC8, TPTE2P2, LYL1, ADGRD2, MPLKIP, STMND1, CLN3, OPRD1, WDR31, RNFT2, ACOXL, ATP1A4, ZNF556, CEACAM22P, SAG, POLN, ASB18, LDLRAD1, SPATA17, PDZD7, RP11-169L17.3, ADRA1A, TMEM213,
CTC-543D15.1, IL12RB1, RP11-153I24.5, HYPK, MOBP, STOML1, AC156455.2, MORN3, ZNF383, IYD, PLEKHD1, DNAL1, SYT5, ST8SIA5, DOC2A, RHBG, KLB, RP11-74M13.4, AC110926.4, RP11-586D19.1, ACSL6, SLC13A5, RD3, AP4S1, CHST12,
PDCD6IPP2, CCDC27, RP11-124D2.7, BCAS4, MDS2, SVOP, KCNG4, ERN2, GTF2IRD2, PLA2G2C, AL354828.1, ZNF674, CCDC40, CYP3A43, ABCB9, GRM6, CACNG8, MARCKSL1P2, SLC11A1, GIPR, INPP5B, RPS6P20, ZNF835, GSG1, BCL2L15,
ZNF557, CRX, ZIM3, CHST6, RPL21P135, SPACA6, FER1L5, CFAP221, TMEM120B, YWHAQP5, MTCO1P25, MRPS17P1, DFFB, ZNF793, ORAI2, KCTD19, HSD17B13, DOCK8-AS1, MYCBPAP, CYP1A2, SIGLEC10, FCRL2, SCN3B, CRYBB2P1, RP11-333E13.4,
AC136289.1, ZDHHC8BP, SLC36A3, MOGAT3, CTRC, ZNF385C, CATIP, KIR3DX1, CABP4, WDR73, TERB1, GSTT4, AC111200.2, ZDHHC24, ONECUT3, UPB1, DGKB, ACTG1P9, LY9, RP11-583F2.1, SIGLEC8, BCL2L14, AC063976.7, CFAP299, NLRP12,
SLC35E3, AC004076.7, RP11-15G8.1, SULT2A1, AP006285.1, AP006285.2, OR51E2, ZNF665, BEND2, LRRC36, IAPP, AC016712.1, SRARP, ZNF843, CDH7, FAM153CP, NMNAT1, ZNF8, RP11-58E21.1, RP11-44D5.1, GS1-124K5.2, SMIM31, PKD1L2, KCNK3, AMD1P4,
UBOX5, RP11-566K19.12, GPR37L1, TMEM67, NUGGC, TMEM231, SLC14A2, MAST1, CCDC142, HMGN2P46, FFAR2, OLA1P3, HEMK1, RP11-804M7.1, ART3, ZKSCAN3, IZUMO2, RP11-809N15.3, DAND5, AC009967.3, UNGP1, SLC52A1, COL28A1, ANKLE1, RP11-484L7.1,
RP11-208P4.1, SLC25A45, PRAM1, ZNF766, SSTR2, MSH5, HECW1, CDH17, TMEM105, OR7D2, ZNF814, ANKRD45, RP11-252A24.2, LA16C-431H6.6, ARL11, PTCHD1, KLHL35, EXD1, RP11-310N16.1, CCDC198, PRSS40A, CDKL5, WDR93, METTL2B, RP11-346I3.2,
HYAL4, RP11-648O15.1, ICA1L, PRND, VSIG1, PINLYP, XKR5, TMEM106A, FBXL18, TBXA2R, DNAH2, RPLP0P2, TIPE1, FBXO24, RP11-347C12.3, C12orf60, CPAMD8, CFAP92, RP5-1000K24.2, GPN2, RP11-77H9.1, LCA5L, ANKRD62, OPA3, ODAD1
